Gene list: PMC7479515-mmc8.xlsx-ST-RELA-variable-Unnamed 11 RELA
Species: Homo sapiens
Database: Enrichr library Rummagene transcription factors
Study: PMC7479515
Set type: gene sets mined from supplementary tables of open-access papers
Resource: https://rummagene.com/

Genes (17):
BAD, CD74, DCN, EFNA1, EPHA2, GRK5, GSTP1, LTBP1, MAP4K2, RPS6KB2, SGK1, SLA, SRPK3, TRPT1, UCHL1, WDR91, WNT11
